cryoglobulinemia
Danio rerio, Alliance of Genome Resources disease annotations

A hypersensitivity reaction type IV disease that involves large amounts of cryoglobulins in the blood which become thick or gel-like in cold temperatures.

Identifier: DOID:2917
Synonyms: cryoglobulinemias; cryoimmunoglobulinaemia
Parent terms: is a hypersensitivity reaction type IV disease; is a vascular hemostatic disease; is a Paraproteinemias
Evidence codes: IEA electronic annotation

Associated genes (5):
- abcb4 (ATP binding cassette subfamily B member 4): implicated via orthology, IEA based on ABCB1 (Hsa)
- cd86 (CD86 molecule): marker via orthology, IEA based on CD86 (Hsa)
- tcn2 (transcobalamin II): marker via orthology, IEA based on TCN2 (Hsa)
- tnfa (tumor necrosis factor a (TNF superfamily, member 2)): marker via orthology, IEA based on TNF (Hsa)
- tnfb (tumor necrosis factor b (TNF superfamily, member 2)): marker via orthology, IEA based on TNF (Hsa)
